Organism: Homo sapiens
Source: MSigDB 2026.2.Hs, GO biological process

Members (34):
- APOA1 (apolipoprotein A1)
- APOA2 (apolipoprotein A2)
- ARG1 (arginase 1)
- BST2 (bone marrow stromal cell antigen 2)
- BTLA (B and T lymphocyte associated)
- CD22 (CD22 molecule)
- CR1 (complement C3b/C4b receptor 1 (Knops blood group))
- CUEDC2 (CUE domain containing 2)
- FCGR2B (Fc gamma receptor IIb)
- FCRL3 (Fc receptor like 3)
- FOXP3 (forkhead box P3)
- HFE (homeostatic iron regulator)
- HLA-F (major histocompatibility complex, class I, F)
- IFNA2 (interferon alpha 2)
- IFNB1 (interferon beta 1)
- IL10 (interleukin 10)
- IL33 (interleukin 33)
- IRAK3 (interleukin 1 receptor associated kinase 3)
- JAK3 (Janus kinase 3)
- LILRB1 (leukocyte immunoglobulin like receptor B1)
- LILRB4 (leukocyte immunoglobulin like receptor B4)
- MIR302A (microRNA 302a)
- PARP3 (poly(ADP-ribose) polymerase family member 3)
- SLAMF1 (signaling lymphocytic activation molecule family member 1)
- SMAD7 (SMAD family member 7)
- SPINK5 (serine peptidase inhibitor Kazal type 5)
- TBX21 (T-box transcription factor 21)
- TGFB1 (transforming growth factor beta 1)
- TGFB2 (transforming growth factor beta 2)
- TGFB3 (transforming growth factor beta 3)
- TMBIM6 (transmembrane BAX inhibitor motif containing 6)
- TNF (tumor necrosis factor)
- TNFRSF14 (TNF receptor superfamily member 14)
- XCL1 (X-C motif chemokine ligand 1)

Gene set: GOBP_NEGATIVE_REGULATION_OF_PRODUCTION_OF_MOLECULAR_MEDIATOR_OF_IMMUNE_RESPONSE
negative regulation of production of molecular mediator of immune response
Exact source: GO:0002701
